Phenotype: short, misoriented actin cables
Species: Schizosaccharomyces pombe
Database: PomBase single-locus phenotype annotations
Description: A physical cellular phenotype observed in the vegetative growth phase of the life cycle in which cells form actin cables that are shorter than normal and abnormally oriented within the cell.
Identifier: FYPO:0002438
Synonyms: short, abnormally oriented actin cables; short, misoriented actin cables during vegetative growth; short, misoriented formin-nucleated actin cables
Parent terms: is a short actin cables; is a misoriented actin cables

Genes whose perturbation gives this phenotype (2):
- myo52 (myosin type V): myo52delta (deletion, microscopy) PMID:23051734
- sec3 (exocyst complex subunit Sec3): sec3-913 (amino_acid_mutation, Not assayed or wild type, microscopy) PMID:22891673
